Organism: Homo sapiens
Source: Harmonizome dataset GeneRIF Biological Term Annotations
Set type: biological term
Association: gene-biological term associations from literature-supported statements describing functions of genes
Measurement: association by literature curation

Genes (12):
CD5, F2R, FOXP3, HMGB1, IL10, IL13, IL17A, NFATC1, NFATC2, PTGS2, STAT3, WAS

Gene list: nfat2
